# autosomal recessive intellectual developmental disorder 5

Organism: Saccharomyces cerevisiae S288C
Source: Alliance of Genome Resources disease annotations
Evidence codes: IEA electronic annotation

An autosomal recessive intellectual developmental disorder that has material basis in homozygous mutation in the NSUN2 gene on chromosome 5p15.

Associated genes (1):
- NCL1 (tRNA (cytosine-C5-)-methyltransferase): implicated via orthology, IEA based on NSUN2 (Hsa), Nsun2 (Dme)

Identifier: DOID:0081181
Synonyms: INTELLECTUAL DISABILITY, AUTOSOMAL RECESSIVE 5; Mental Retardation, Autosomal Recessive 5; MRT5; NSUN2-RELATED CONDITION
Parent terms: is a autosomal recessive intellectual developmental disorder
